# UTP catabolic process

Organism: Macaca mulatta
Source: Gene Ontology annotations
Aspect: biological process
Evidence codes: IEA electronic annotation

The chemical reactions and pathways resulting in the breakdown of UTP, uridine (5'-)triphosphate.

Genes annotated directly (1):
- ENTPD7 (ectonucleoside triphosphate diphosphohydrolase 7): involved in, IEA

Identifier: GO:0046052
Synonyms: UTP breakdown; UTP catabolism; UTP degradation; UTP hydrolysis
Parent terms: is a nucleoside triphosphate catabolic process; is a pyrimidine ribonucleoside triphosphate catabolic process; is a pyrimidine ribonucleotide catabolic process; is a UTP metabolic process
